Experiment (factor, PMID, method, cell type, species): POU5F1 18692474 CHIPSEQ MESC MOUSE
Species: Mus musculus (genes given as human orthologs)
Database: ChEA3, literature ChIP-seq library
Content: genes bound by the factor in one published ChIP-seq study

Putative targets (3413):
SHE, PHF12, HAL, POMT1, PDE7A, RGS16, PALS2, PFKFB2, EXOC3L1, FOXD2, RANBP2, BRCA1, NEFL, DAZAP2, VDAC1, KBTBD8, COG2, TOMM20, ATRNL1, SALL4, RNASEH2B, INTS10, H1-3, SIRPA, ITGB3BP,
MITD1, IGHMBP2, AIF1, UBL7, GCOM1, ORC2, TRAIP, OSBPL11, NEDD4L, STYXL2, H2AZ1, HSPA5, NUMA1, COBL, GPX4, COX8BP, HSPA1B, HOXA1, NSFL1C, PWP1, NFATC4, LAPTM4B, SDHA, NPM1, IER5L,
SLC39A3, FZD7, UFM1, RPP25, GPT2, DPF3, PDSS2, DCTN1, TBC1D17, RBM34, UXS1, SYNGR4, RCAN1, H2BC6, GSC, RPE, PRKCSH, FMNL3, OXTR, CENPU, ARPC3, SH3GL2, KCNJ9, NDUFB2, RNF141,
DTNB, DLX6, CDCA7, FIBP, NECTIN2, CNPY1, ENC1, FBXO40, PDCD6, APOM, NEU3, LUZP1, ABCC1, CFL1, RPL37A, NT5C2, MB, TAPBP, ZMYND10, TUBA4A, NPHP1, SPR, PRKN, LRRC25, STX3,
C1QTNF9, CLDN19, AURKC, CFAP263, GPR37L1, IFNGR2, MPHOSPH6, PLPP1, CHRNA4, SET, MOB4, IGDCC4, RIF1, SPATS1, MYEF2, SAA1, SNAI1, RAD21, MDC1, ATF7IP, RNF44, PRSS8, MGAT4C, RNF13, SPAG9,
MAZ, ITGB3, REEP3, PLEKHG2, SCGB3A1, HOXD12, PIF1, FRS2, PVR, RPUSD4, TPD52, HMGB3, CTNNA3, PLEKHB1, LEFTY1, PALMD, ARNT, BANF1, PLCE1, ANGPT1, PRSS30P, RAPH1, PLAUR, ABI1, HCN4,
TTLL3, AKAP1, INTS12, DDX46, H4C6, CCKAR, GTF2IRD2, MORC1, KIF3A, SFRP4, TAT, MOB3C, UTP3, SLC17A6, NANP, NTRK2, SDF2, PHACTR3, ENOPH1, YPEL2, SOX4, RNF125, UBE2H, GLS2, SMYD2,
DSTN, COMMD8, SAPCD1, BACH1, STK39, PLEKHF2, HINT3, RNF41, SCYL1, PIKFYVE, DAP3, ZBTB37, GAS1, NOTCH1, PTGS1, TSPAN32, MAPK8IP3, USP46, PDK1, STAT3, UGCG, QTRT2, ZBTB41, TCF4, NFKBIL1,
IL17D, ART5, GPR155, AQP3, DNMT3L, GDF3, PTPN21, MESP1, TMEM145, COMMD3, UNK, TULP3, OLFML2A, LPP, DUS1L, EGR3, PARN, SLC30A7, SURF6, SHPRH, NEK9, SLC5A1, CNR2, WDR6, ARHGAP18,
DTWD2, SLC33A2, PAOX, ETAA1, SLMAP, TEX9, ALKBH7, COPS7B, PORCN, NEURL2, COMMD7, PECAM1, NNAT, CRYZL1, YWHAG, CDKL3, ARHGAP45, DBF4, TEAD4, SYT10, CDCA5, LDHAL6B, GOLPH3, GDI2, APOA1,
SASH1, KNCN, SLC1A3, FHOD3, ZNF280C, HBEGF, WTAP, HNF4G, CSNK1E, FDFT1, PIK3R2, POMP, TOMM7, WWP1, EFHD1, ZMYM6, JAKMIP1, NFIA, MSLN, SPIC, SRMS, LMBR1, TEX14, RAB29, M6PR,
DNAJC6, ARHGEF19, CREB3, AK5, BAIAP2L2, ANXA11, CBX1, HS6ST2, AGO1, CACNB4, CDK14, DPP4, SLC3A2, GRHL3, ITGA1, TSHZ2, FBXL6, TRIM34, CEBPD, GOT2, AKT1S1, RPL23A, PPIL4, COQ2, BDNF,
PPP1R15B, HRC, UROD, TPTE2, PXMP2, PDGFC, PACSIN1, CBX8, ANGPTL6, RNF144B, HOXD11, NDUFB10, CLDN5, CCDC12, COA4, SESN2, PRUNE1, VPS52, YWHAQ, DKKL1, ZCCHC3, TAS1R1, FYTTD1, HYAL2, TRAK1,
GNAT1, TBL1X, CASP2, DDX5, HSPA1L, PEG10, REV3L, DUS2, SOX7, RAB38, RBFOX1, ECT2, DGKA, ZBTB44, CEP57, MED1, MTG1, ZC3H6, L1TD1, CNOT12, BAG6, THBS2, LDHD, SOS1, DTNA,
RBM17, RPL29, DHX33, GPBP1L1, SALL3, CMKLR2, SCN1A, OGFR, ADGRE5, CLIC1, CD109, OAZ1, PRSS50, AARD, SLC25A26, NOP53, AGMAT, GPA33, SEMA6A, ATG9B, KLF3, MRPL21, FRRS1, NUDCD3, PLEKHM1,
EEF2, LATS2, BTF3L4, PDCD7, SRCIN1, CSPP1, TMEM60, PNPLA1, HOXB4, PROM1, SLC15A3, CAMTA2, DPAGT1, PELP1, LAMA5, STK40, SPRY2, PPM1E, H4C16, THRA, PCF11, UBAP1, ACD, DHX37, FHIT,
CALR3, RABGAP1L, PLA2G4E, SPARCL1, KLHL25, ELAVL4, LMX1B, RAB4A, HAT1, GPR4, HINT1, EPHB2, MRFAP1, PDE6A, USP1, RHOB, GSX1, ARHGAP17, ZMAT3, PCOLCE2, CENPA, COG3, SP1, TUBB3, TRIM44,
TNPO1, SEPHS1, IFITM5, RPL5, ZSWIM1, ASPSCR1, AKT1, TGM2, CASQ2, TMEM138, HYAL1, RPS16, METTL6, DMAC2L, NMNAT1, PRX, BAZ2A, DHX9, RBFOX2, HOMER1, HTR3B, TCEA1, WWTR1, BCL6B, STAG1,
UCP2, CAPN1, EFHB, SRSF6, LY6G6E, RCOR1, EHD1, SAXO6, RIPPLY1, PPM1J, H2AC4, PCDH1, SUSD2, MRGPRE, LGR4, PPFIBP2, TFDP1, CDK19, CCDC77, STAC3, IFNAR1, NRSN1, PDE1A, ADORA2B, KLHL5,
DUSP5, BHLHE40, TRIM28, KCTD11, HVCN1, TSC22D1, EPHX2, MOG, SHF, EVC, UQCR11, FZD5, HDAC7, ESRP2, LY75, PRDM14, CABLES2, FRMD6, BFAR, BUD13, MKRN1, MTNR1A, NRBF2, RHOA, AANAT,
NACC2, NAPRT, MAS1, MRPL24, TPX2, MATN3, RPS2, CFB, ADGRL1, GAD2, LIF, VKORC1, PACS1, SLC5A11, INPP5D, FZD8, MYF6, ABCB4, MRPS18B, PCDHGA1, GET1, JAG1, GNRHR, RIGI, RARA,
HSPA1A, PTPN13, MID1, MLXIPL, DEFB1, KCMF1, FBXO22, FNDC3B, SP9, ZEB2, ASTN1, FEV, PMAIP1, RGS3, DKK1, NABP2, LYRM7, ETV1, TTYH1, SNCB, SYT14, CLEC12A, ZFHX2, RNF32, UTRN,
XKR9, ZBTB17, NPTX2, UBE2T, BCAR1, PARP2, VPS25, RHPN2, HOXB13, SMAD6, ATP6V1G2, CDX2, UNG, DLX5, ORMDL3, CCDC126, B4GALT5, FREM2, GATAD2A, MYBL1, GJA1, BPTF, GBP5, PRAMEF12, ADGRV1,
LYPD3, PTGDR2, SEC23A, NF2, SNRPB2, EIF2B4, GRSF1, TBC1D15, RHOU, MYCN, AOC2, TMC5, NHERF2, RBPJ, RAB34, GFER, NOLC1, NKX3-2, DENND2B, PCGF6, KAT7, PDPN, TMEM170A, UNC5B, AVPI1,
TINF2, NXPH1, SLC25A40, SOX13, PSMD7, RAPGEF1, FBLIM1, SYK, CLDN4, ONECUT2, SLC35F2, GRAMD1A, GABPB2, DPPA5, STAMBPL1, SLC15A4, MPZL1, TBC1D7, CACNA2D1, TMEM131, SLC25A10, FLOT1, NSF, KCNT2, NDC1,
SLC35B2, IDH1, ECI1, FBXL3, DGCR2, SPOP, SALL1, UBXN4, SLC7A5, KLF6, PPP2R2D, PROX2, RAD23A, PSAT1, MOBP, YARS1, LZTS2, AK1, PRRC2A, PSEN1, CORO6, SPC24, YIF1A, AASDHPPT, ZC3HC1,
TXNDC2, PF4, PPT1, SEC31B, SLC29A1, ZNF148, ELL2, GIMAP4, TNNI3, TBC1D24, MYO1G, CDK12, MCM10, SEMA4B, POU2F3, CBL, NT5C3A, RHOH, YWHAZ, UBA6, PLA2G10, RTN3, NRGN, ATP7A, RBBP7,
PNRC1, TEKT5, RPL27, PPHLN1, CXXC5, CDC16, STMN2, BIRC2, CAMKV, CISD1, IRGM, NAT8B, KDM4C, MT2A, SAC3D1, PRMT3, TSPAN17, DPH1, EBF4, SMPDL3B, TNFSF13, CRIPTO, SLC41A2, HCRT, RABEP2,
SAA2, GNAI2, CSNK2A1, ZFP57, ANKRD13B, MAP7D1, HMBOX1, KCNMB2, IER2, FOLR2, ATN1, WEE1, GSTA4, IQGAP1, SNX12, ZFP36, ID1, POLR2J, PCGF2, ARHGAP23, LIMS1, SIX3, PDE8A, ST3GAL2, ACBD4,
MC1R, MBTPS2, NDE1, JAM3, CTBP2, TSC2, DGKH, BTRC, DLL1, RALGPS2, LRRC28, ZNF638, OLFML3, H2AC7, SGK1, ATP6V1F, ACOT9, POLR3GL, FBXO15, FRMD4B, UTF1, SESN3, RABGGTB, ZW10, SLC43A1,
OVCA2, ACTL6A, RRAGD, PYM1, QTMAN, SNW1, PREPL, PLCB4, TCF7, TCAM1P, PROX1, MTF2, DSE, MNAT1, PPARD, NT5DC3, CAPN15, MRPS24, NEDD4, TSPO2, H2BC3, HEXA, MRPL49, PARP9, DCUN1D5,
AGPAT3, HOXB6, DYSF, IGF2BP1, TLN1, HEXIM1, PPP2R5D, DDAH1, THOC1, H3C11, TAAR5, KLF5, TRMT10A, DMKN, PEX14, NFATC2, H2AC20, TTL, ORM1, MUC4, TFEB, PLEKHG5, MSH6, WDR70, ARID1A,
PDLIM3, SBK1, ST6GAL1, KLHL21, RPL9, ICE2, LAP3, CENATAC, ANK3, MSH5, POGLUT3, HTRA2, RLIM, DDX17, SNX13, HES1, PRR15L, PHOX2B, DGKE, SCRIB, FMR1, LPAR6, ENAH, CD68, PRDX1,
TRIM25, GCLC, EAF1, KRTCAP2, C1QL4, RAB6A, ASIC5, PSMC1, CHFR, LGALS9, ZCRB1, CHMP2A, IL12RB1, IGFALS, ENY2, FGFR4, CCN2, KLHL42, KIF24, ASH2L, APPBP2, FGF4, GPR21, PNP, MIER3,
NUP35, SFTPD, ATP6V0D1, UCK2, PIP5K1A, ATCAY, FNDC8, NOL7, NTN3, ZBED3, ONECUT1, H4C4, MME, UBE2G1, GJB5, DDB1, USP8, PARP16, MED22, TNFRSF1B, HOOK2, DRC8, NWD1, RPL7L1, GPR141,
UCKL1, GIPC1, TSKU, PHB1, JAK3, ZBTB16, PLK3, PCID2, DUOX2, MCL1, ZFP42, B4GALNT4, DUSP1, PPM1F, STRA6, SLC4A11, CEP78, ZFP90, SCN2A, SMCHD1, HASPIN, RCC1, CARHSP1, FAH, RXRA,
XRCC5, CD38, ATG3, MARVELD3, COG1, TRIM8, CCN4, SRRT, GTPBP3, KLHL34, NME1, NOL3, ARHGAP11A, S100PBP, LACTB2, PHOX2A, RARS1, CCDC83, SERTAD3, TRA2A, KIF15, GMPPA, WDR1, FBXL5, HBP1,
COMMD4, NEUROG3, GRK4, ADIPOR2, DALRD3, SLC6A5, LEMD1, GNG4, CEP112, SULF2, ISCU, WNT5A, ACTN1, MRPS31, H3-3B, DOCK5, CCR7, MRTFA, DDX18, THUMPD1, PHYH, LMBRD2, VPS11, GALK2, GLT1D1,
CDH1, CSRNP1, ADK, NUDT19, SYPL2, PLEKHG3, TKFC, PPP1R11, PPCDC, CCDC28B, SMG5, RAB7A, UBE4A, OLIG2, TMEM37, HIVEP2, PKMYT1, FBF1, GLUD1, ATP2B2, TRIM46, SKAP2, TMEM106A, MRPS15, NLGN3,
RFX2, PCDH8, MKKS, ATP6V0A4, ACTRT2, TRIM26, CCND3, PRAF2, PCDHGA12, NUDCD1, RAF1, DUSP13B, SRP14, TLE4, PHOSPHO2, SNRPD3, GNAS, PRPS1, ZBTB40, FLACC1, BMI1, SRC, HEXIM2, AQP9, TUT1,
CARD10, CST3, SLC16A6, NPEPPS, CLCN3, MKNK1, RPS21, SLC22A12, CYP27A1, NDUFB8, FBXO27, OSBPL6, NAA80, LRRC46, ZDHHC18, NDUFS6, GZF1, RALBP1, ATXN2, DTX3L, LDLR, DUSP12, RRAS, SPEF1, IL18BP,
ALDH1A2, TIMP1, KLHDC7A, POLR1H, CERKL, SLC16A3, ASXL2, ZKSCAN3, SMARCAD1, SLC30A2, CNTD1, ABCA6, AGO2, PCCB, FOXD4, ZC3HAV1, MICU1, PPP2R5B, LLGL2, H2BC7, SDC4, DCTN6, KIF11, MRPL40, CCDC124,
LSM14B, TMEM54, HYAL3, GABRG1, SFXN1, MPND, GLIS2, NFIB, STK25, KDM3B, DET1, DNAJC11, SLC25A4, PA2G4, WDR47, GALNT16, LRRC61, KPNB1, NF1, PRKDC, ATP1B2, IL17RC, SKP2, DPEP3, BRD4,
UNC13A, RPS4X, BAHCC1, MUC1, MOAP1, MYCL, ITSN1, SLC6A15, MCM5, B4GALNT3, PRDM16, AMFR, ZFP64, CD200R1, EML1, IDH3A, TOX4, PTPRF, ARMCX1, SLC12A5, PTTG1IP, MIB2, H2BP2, KDM2B, SPIRE2,
NTN1, MMEL1, PTPRG, RUSC1, ATP11A, NECTIN1, HK2, CHORDC1, ZCCHC14, UCHL1, MTRF1L, SLC9D1, NDRG4, KCNH5, NT5E, AP2M1, KCTD4, PLIN3, WASF2, RDH13, NFE2L1, CFP, SLC12A1, SLC45A1, ZC3H11A,
SLC1A5, WBP1, NR0B1, TST, TEF, PRPF39, SRI, GTF3C3, PRSS22, TRIM33, SLC5A7, FBXL13, GK5, NPHS1, EHMT1, BCL11B, H1-2, SLC19A3, DYNC1I2, G0S2, GPATCH1, P3H3, SYNGR1, PMPCB, PAICS,
GLRX2, HOXB1, RAB1A, COPZ2, PURA, HOXB3, ALDH3A1, MED17, FBXL15, TRIM2, PIGH, AP3B2, DHX35, SERTAD2, MRPL34, RPL22, CAMK2B, VPS28, KCTD5, CYB561A3, NELFE, AEBP2, SSX2IP, ARRB1, NCOA5,
NAMPT, ASB9, GEMIN7, GOSR1, TREM2, SUPT3H, PRKAB1, CYP11A1, H2BC15, CDK3, CDK2AP1, SMARCD2, CFAP100, CD2AP, EI24, MKRN3, CNNM3, ACVR1B, KCNN3, FLRT3, NLRC3, ATOH1, PDCL2, CSDE1, CDC25A,
NXN, TRAM1, ATP5F1B, APOE, ZFHX3, UNC5CL, RPS26, CLYBL, BST1, PNPLA3, PLEKHF1, TRIM24, PIAS4, F11R, RBP7, ACP5, SLC39A11, FOXO3, SKIL, MYOT, NUP153, FABP1, PUM1, CACNB3, RHOC,
SESN1, MSH2, GALR2, PHTF2, KDM5B, COX10, GCKR, HDAC2, IGFBPL1, DDX19B, PPP1R12B, SLC25A19, LY6E, B3GALT4, TSSK6, FSCN1, VSIG2, VPS54, WRAP53, RAD50, RHD, SAA4, APOBEC1, TMOD3, BHLHA15,
PTGIS, RPL41, TOP3B, CCAR1, UHRF2, RBSN, SLC1A4, TCP11, IL17RE, PKNOX1, LSM10, ZBTB7B, B4GALT6, HSD11B1, CBY1, MEIG1, JTB, MRPL44, MAT2B, P2RY12, COXFA4L2, GALR3, HSD17B11, TMEM181, ORAI3,
RPS6KA2, NNT, RASSF1, CSE1L, SMS, DLX1, IFITM1, CCDC14, SNRPN, ANO4, ABCG1, GRIK4, TDRD3, POFUT3, ANKRD24, PDXP, PTGES2, PDS5B, MLLT6, TUBA1A, TM4SF1, CDSN, ACP6, PAQR7, PRTG,
HOXD3, CLCC1, DPPA2, ERH, ECD, LTBR, ATP6V1G3, TCEA3, ZMPSTE24, SPRY1, DAPP1, SLC39A1, JADE1, PAFAH1B3, GLI2, MAP4K4, FN1, H2AC21, TGIF2, HIRA, PLD4, IL6ST, NFAT5, SBSN, ALG8,
DST, ASCL2, ZFPL1, INPPL1, SOX21, ROCK2, EIF4A2, ERCC2, S1PR5, RGS9, CDH10, NR2F6, ABHD11, NUCKS1, PER1, CD274, DHRS7B, FRAT1, TSNAX, PIM1, TSPAN15, KLHL28, DND1, PTPN2, USP14,
KIF13B, IMPA2, RAB5B, PAWR, CALR, DIXDC1, SLC16A2, ATP5PD, CFC1, LYSMD3, MOCOS, DDX23, CCNE2, CD300LG, ACKR4, RAB12, DPPA3, KCNU1, RACGAP1, PTPRS, MBD6, PHF13, DDAH2, HS6ST1, TNFRSF18,
ALG13, CRP, LRRC34, RPL7A, XKR5, PSMB3, SLC4A9, PIAS3, SPRED1, BAIAP2, CRYGC, FRAT2, BCOR, STOML1, IGFBP2, BACE1, SLC35G3, LRRC40, EBI3, SOX1, SEMA6C, CHRNA1, ISY1, TVP23B, CDX4,
CASKIN2, EPAS1, WDR82, HMGCR, UBXN8, CHD5, LRCH3, GNG3, MAP1LC3B, GRIK3, P2RX2, DTL, L2HGDH, ARRDC3, ZC3HAV1L, DDX28, STAC2, ODAD4, MEF2B, CDIPT, PTCH1, CHST8, P3H1, SPATA3, LENG9,
FGF5, VEZF1, EPB41L4A, LY86, ZNHIT2, CTH, MAT2A, BCL3, SPINT4, PSMD1, GAL3ST3, NLRC4, IPO5, MPHOSPH10, TRIM69, PHF3, SPIRE1, H4C14, SS18, HCK, CDS1, SALL2, RGMA, ELAVL3, FBXO5,
XRCC1, ENPP6, SPRED3, CCNO, DFFA, NUDT2, ATP10A, GFOD1, SNX17, GNB3, TCF19, RANBP1, HELB, EEFSEC, CGA, BIRC6, BANP, B3GNT7, SLC6A6, ATP5MC2, H3C8, ZSCAN10, PRRX2, LY6G6C, RAMP2,
COIL, PPIC, POLG, GNGT2, USPL1, INMT, HNRNPR, CLTC, LYN, DMXL1, RFNG, AZI2, GAD1, PIM3, LHX5, SEZ6, VPS51, FBXL14, SSTR4, SLC15A1, CTNNB1, NCF1, TAAR6, TSSK3, ZFR,
GRM8, VPREB1, CLIP3, GTF3A, VIT, MBP, GMPR2, SLC7A3, CBARP, MTMR12, PHF23, LYPLA1, RPS5, ACOT4, LAG3, PLXNA2, ELL, AURKB, KHSRP, INTS5, PODXL, MAP3K7, TTC23, SPINT1, PLEKHA1,
EPHB4, ACOT7, PDZD7, FBXL19, GCM1, RPS18, SOCS7, ZFP36L1, IRF2BP1, RND3, CRTAC1, CFH, NFE2L2, FBXO32, SCRT1, PEF1, EBNA1BP2, RTP4, GABARAPL2, SLC39A14, ANP32A, FUBP3, FBXL22, EFNB2, EIF2B5,
MC3R, ZFP82, TBC1D13, ZNF280B, IFIT1, SCUBE3, SGSM1, RANBP6, NRXN2, KCNK1, AP3B1, FZD10, RAD51, CHEK1, CNGA4, GPT, NGFR, ZAP70, YJU2, PREP, CDK7, UBXN2A, ALDH4A1, FEM1B, OSBPL3,
TARBP2, BCL2L12, PTGER2, DNAJB6, LNPEP, NOD1, CHD7, H2AC15, EXT1, WNT8A, EIF2D, PKN2, CAPZB, NKX2-2, LNX1, VGF, SKOR1, SH2D4B, GTF2H2, SUMO3, CALD1, ABCF1, FGFR1, HIVEP3, CIC,
RGMB, APOF, ST3GAL4, EDN2, SLC71A1, TMPRSS5, GSTM3, HDAC1, RTN4RL1, PLA2G1B, KRT12, KLHDC3, LARS2, PSTK, DLST, RPAP1, ALOX15, KBTBD4, ERP44, EFNA4, CRELD1, TWF2, RALGAPA1, CRMP1, NT5DC2,
H1-5, CREBL2, TSHZ3, ACTR6, MRPL12, TRIM31, FBXO46, BCL2L14, SMPD4, PTGR2, SUMO1, PARP1, EYA1, PAFAH2, UBE2E1, ADCY3, CHMP1B, SF3B5, CLXN, SEC22B, ADAM23, YBX3, MRPL51, CGNL1, BTN2A2,
SPACA4, MEPCE, LARP7, SRP19, ZBTB34, SPP1, TSPAN14, LSM4, TRPM4, HEXB, TAF1C, SLC29A3, DPPA4, EZH1, RBBP5, MN1, FYRD1, UBAC2, TXNL4B, ZBTB4, ARHGAP21, ATP2A3, USP22, COX7A1, EPHB1,
DLG1, KLHL20, MMP20, SINHCAF, SPAG6, TRMT2A, ID2, ETNK2, MFNG, RAB4B, MYO18A, TMEM53, RPL13A, MTA2, IQGAP3, POLM, PRAP1, ELMOD3, FGFR2, TBC1D10B, IRAK1BP1, MRPL45, PGLS, CYB5R1, ARL4C,
KCTD3, RPS19BP1, HEG1, PAX6, VPS50, CLEC2D, MORC3, IGSF21, TRIM36, MOGAT1, XPO7, APH1A, MIF, MTIF2, POLR2A, PTK2B, RAB23, SNX9, SLCO5A1, DAB2IP, MRPL4, PDRG1, BCL11A, TENM4, PLA2G5,
NPAS4, DYNC1H1, TBC1D25, QPRT, MSX1, RAB33B, DHX8, ANKRD52, LAMC3, RFX4, CPZ, SCGN, GTF2A1, EGR2, COPS5, CNOT3, EPC2, KIF14, SEMA3E, ECHDC1, GPD2, H3C4, PPP2R2B, SARS1, SP8,
BCAT1, SCN5A, MED23, TFB2M, SOX12, ZYG11B, JAG2, MTCH1, AP3M1, EPB41L1, DCLRE1C, CD24, CTDSP2, VPS26C, SRP68, DLGAP5, PKIA, GGA2, SOCS3, KIFC3, SLCO4C1, POLQ, ENO1, ASS1, NECTIN3,
PTGER1, C12orf57, GJC1, GEMIN4, NDUFV1, RGS12, SREBF2, SLC35E3, GADD45A, DYNC2H1, SLC16A13, CAPN5, NTHL1, TXNIP, HEBP2, RPIA, LRPAP1, RPS14, CAMK1G, SLC25A12, CROCC, UGGT1, FOXB1, NSD2, ZER1,
JUP, OTUB1, SNRNP200, SLC25A43, GCK, ELMO1, NFKBIA, RPS20, DDX42, PNPT1, CCNC, TMEM43, MT1A, IFRD2, MTIF3, WDR45B, ATP1A1, MYLK, ASB4, TCF3, HNRNPU, CASP3, TJP3, IL2, KRTDAP,
SRSF4, PAX9, SCAF4, GBA2, TM9SF4, HOXC13, MRPL36, GOLM1, GRN, RBL2, MTTP, HMGB2, IRF9, PCYOX1, CROT, SCNN1A, TMEM40, EPN2, DOCK6, TICAM2, PPP1R10, STAT4, BCAT2, MRPL48, ACSL3,
NR1H3, ATP9B, STK38L, TTC5, AAAS, RNASEH2A, MED25, RASGRP1, NIN, BSCL2, KCND3, ADRB3, JAGN1, SPRED2, CDH6, FUZ, SLC1A7, BMAL1, ADAM19, CIRBP, SCN2B, WDR27, KDM1A, ARHGEF10, FAM234A,
RAB13, CRYBA2, LPAR4, PLP2, MON2, NANOS3, SETD4, PCCA, MTHFR, FAU, CCN1, TOR1B, IL10, DCTN2, PDYN, DLL4, AMOTL2, USP10, SESTD1, CMAS, RPL38, TUBA3C, DENND2C, MAPK15, FGD4,
MAN1B1, RPS27A, EVX1, CASP9, PTPN3, YOD1, GJB3, HADH, PHB2, OTUD7A, HHAT, ARMC6, RNF10, NDUFS7, KLF12, TMBIM1, FLNB, FASN, SLC25A36, CENPM, ZMIZ1, MTHFS, DMC1, ZDHHC19, CMBL,
SLC26A9, UBA5, PLOD1, PDIA6, TOR3A, MGAT5B, RFK, UPP1, USP48, MAX, FCHSD2, NOXO1, NUP107, GSTT2, CLDN2, FGFBP1, MAN2C1, CNTNAP2, CALN1, TBX4, FGD1, PTPN18, SMAD7, BCS1L, COMMD5,
VEGFC, BAZ1B, MCRS1, DLGAP4, CDCA4, STMN3, SLC39A10, SELENOP, VANGL2, DUOXA2, SETD1B, PRKACB, ROR2, MCF2L, EED, EIF4A1, ITGAV, DRG1, GNB1L, AQR, CALM1, KIRREL2, ASB6, YES1, ABCG2,
WDR44, HPS3, BPHL, TNFSF12, SLCO2A1, GJB4, QRFPR, MAP2K1, REPS1, ARHGEF12, CACNA1C, GPR50, NDUFS3, ETV2, AOC3, MED14, MANEA, APOC1, TMEM121, DCP1A, MED26, NUP54, ARHGAP22, STEAP2, ALPK3,
TSNAXIP1, IDUA, TNPO2, PTBP2, LONRF2, WNK4, CNOT10, STK35, ADCY1, HOXD13, INSL3, MAP3K12, MYF5, HIGD2A, SLC12A7, CTSA, CAMKK2, NCAPH, SDHB, ID3, RPL8, ZNF250, SF3A3, MADD, PSD,
THUMPD3, CCL25, POLD3, CDK17, NOB1, SYTL1, UBE2D3, COX6C, GPRC5B, SAMM50, TACC2, TTN, SUGP1, GBP1, MRM2, SNUPN, RPS19, KDM3A, RPL22L1, GAS7, INA, NUDT9, CRYAB, ADGRB2, PRPF19,
CHRM4, NPAS3, NQO2, SHC4, CUL2, RABIF, DTX1, PEX3, ZBTB38, PDP1, ARID3B, ASCC2, DDC, COL25A1, GPR75, SLC22A7, SUGCT, KCNC3, RALGDS, NODAL, SRGAP1, POP4, ANK2, COLGALT1, ATP4A,
TEC, SGO2, ARMC5, UCK1, BMF, TNFRSF13C, MRPL39, GHRH, GRM6, ASB1, KLHL13, FOXP1, MCM4, ATPAF2, ADAM5, KIF5A, CKB, TMEM132D, SUGT1, ATF6, ITGA5, PLXDC1, MYH9, MYBPH, TULP1,
TUSC1, GBX2, TMEM51, TGFBR3, FLCN, MTUS1, P2RX6, PLLP, ADNP, ARMC1, DDOST, PTPRB, VAV3, CDKN1A, STAT1, ATP8B2, ZFP41, ATP1A2, ESRP1, FOXD1, SPRR2B, PPA1, PIP4P1, ADGRD1, SEH1L,
GPC6, HSPA2, YPEL4, KIF21B, DSCAM, LEO1, ADAT2, EXTL2, DFFB, EPCAM, RCC1L, SRSF11, FNBP4, CENPT, SLC35A5, NOL9, ZFAND2A, GLRA2, DLC1, TXNDC12, CPT1A, GNB4, KRT222, FUNDC1, HIPK1,
RUSC2, PLEKHA2, CDH3, PSPN, GSN, STOML2, SLC8B1, MYC, ADD2, PPP1CC, NRIP1, SLC35A2, TRAPPC5, KLHL24, TMEM63A, RAP2B, P4HA3, ING4, WHAMM, KIFC1, RTN4, NKX1-2, PGGHG, REXO4, GRHL2,
TECR, ETV4, OSTF1, CAMK2N1, TMEM101, INTU, JUNB, SDCBP2, TAF8, GGT6, KCNIP3, GPS1, RPA2, KRTAP5-5, POP7, NDUFA13, CDA, HNRNPC, EPB41L3, ACOX3, ARHGAP1, RNF182, ARHGEF28, KCNN1, NOD2,
PAFAH1B1, CCN3, ILF3, C2CD2L, MTSS1, ZMAT5, PPIP5K1, IRF1, IMPDH2, TUBB4B, SNTB2, FNBP1L, SHKBP1, DNAJB5, THAP2, NUF2, SART3, LMBRD1, H2AJ, ATP10D, AMT, GPN1, PDE4A, GOLGA4, TMED9,
HLTF, DUOX1, RBM5, MAFB, GSTA3, HNRNPDL, PELI3, RSBN1, OTOP1, MXD3, FGL2, ALKBH2, SH3KBP1, GNG7, TEAD3, PPIH, IER3, TCTA, ZCWPW1, NDUFS1, LSG1, NMUR1, CALCA, TRPM1, ZIC5,
HMGN5, SMARCAL1, KDM6B, EEF1B2, NPC1, TUBG2, NAXE, IFT172, PRPF3, SLC25A41, PDE6D, APOC2, SOX3, CDH5, ANLN, SERINC5, ARCN1, SHC1, SERBP1, RAVER1, BAIAP2L1, TLX1, TMEM39A, H2BC9, UTP18,
CHI3L1, NCEH1, UBB, CD47, EBF3, N4BP2, PIGQ, ANXA7, PSRC1, PATZ1, SETD1A, AGTRAP, YARS2, PRPH, SH3GLB2, ZSCAN2, CLASP1, TNK2, RABGEF1, LYPLAL1, SH3BP5, ULK1, VPS72, APOC4, RAP1B,
SLC33A1, PCYT1B, SLX4, RAB8B, ATAD2, PPP1R16A, CD6, BRWD1, PPP1R8, BRD2, PRIM2, HSD17B3, SOD2, ABL2, TTYH2, RBM28, ITGA9, CARD11, LIN28A, DUSP6, SENP1, NCOR1, CSTF3, LRRC2, GABARAP,
PGPEP1, CD160, SLC1A2, TOMM40, PBX3, TM7SF3, EMG1, ART1, BAG1, EIF4G3, MMP25, CNTFR, SP2, KIF13A, MOV10, NUDT1, ARHGEF18, DACH1, CD14, LRRN2, MRPL28, GPAA1, MRPL10, PDLIM1, MAK16,
SLC20A2, POPDC3, CALB2, CEP68, TGFBRAP1, CTSW, REST, MRPS23, GNG13, CWC27, DDX52, CHRNA5, LMTK2, TBC1D9, TBCEL, SDR16C5, SLC23A2, TBCE, MLLT10, NFS1, AGER, LFNG, SENP2, PTPN6, NDUFAF1,
ADAP1, PTPRJ, ACTC1, RHBDD2, ANXA6, GNA13, RANBP3, DNMT3B, CWF19L2, MDM4, SPIN1, PRKCZ, PDE1B, SSTR1, TBCD, FSD2, OGT, CHD2, HOXB7, HIVEP1, KCNJ6, TMC7, HSD11B2, PROZ, PHC1,
THBD, VAMP1, LCN2, HSPB1, RNASE12, SLC44A4, GINS4, DOK2, PELO, AP1G1, SETD5, GANAB, PBK, EXOSC2, NELFA, GPC4, RPS3A, GSE1, KCNJ16, AGFG1, NMU, ZBED4, FNDC4, SOCS2, CSNK1G2,
RRP15, DIP2B, HIRIP3, KLF9, UBL3, RERG, IQCC, SLC25A20, AP3M2, CASZ1, VGLL4, AGPAT2, PIH1D1, MAGI1, UBE2S, LCOR, MXD4, KCTD2, CPLX1, SERTAD1, GORASP2, OTUD7B, SLC45A4, RARG, NR6A1,
TFB1M, RPL3, TSEN54, ALG9, B4GALT3, CACNG2, DCUN1D1, ANKRD10, NTNG1, VPS4A, DRG2, SGCE, SCHIP1, MBNL2, KAT2B, DLGAP3, JARID2, GTF2B, ENTPD6, SLC52A1, NUDT4, DHX38, CDK5R2, TBX15, ARID2,
TLNRD1, ARHGEF1, USF1, NACA, PDPK1, BHLHE23, NBR1, ACSL6, RTTN, EPHX1, DGKQ, PML, LOXL4, CCDC63, PDGFA, H2AX, STK11, SSR2, GIT1, USP44, KIF2C, NICN1, ELOVL7, SLC12A4, ANKRD34A,
NARF, EPHA1, ARHGEF10L, NFYB, TTF1, SMTN, MRS2, CNN3, LY6G6D, GPR179, XRN1, CCNY, MRPS35, PITPNC1, H3C6, KPNA3, EEF2K, UBE2B, GSK3A, IFI35, TIA1, CD9, EIF2S2, GTF2F2, DDIT3,
CDKL4, MYT1, CCHCR1, AIRE, SAP30L, HES6, ZFP1, IL20RA, TNPO3, MED21, TGM3, LRRTM3, TNRC6C, CDYL, SLC38A1, ZBTB22, S100G, SNX4, EPC1, NEURL1, FARSB, DUOXA1, STIM2, CCND1, CTDSP1,
SCARB2, OGFOD1, POLR1F, BCL7B, DSTYK, ABCC4, PHIP, CHAC1, CHD9, FUT9, ASXL1, PEX6, OSBPL1A, ZMYM1, PTOV1, TLR6, MAP2K3, SFRP2, MAPK4, CALY, SLC44A2, PGAP6, TOP1, RAX, BST2,
CAMK1D, H2BC21, RNF135, PRDX6, CHN1, SLC25A3, CNGA3, RTEL1, TMEFF1, NSD3, FRYL, ACP2, E2F4, ANKRD44, PCSK1N, ANKRD35, HDHD3, DNAI4, FABP3, TIMD4, ARMC10, GRTP1, SLC39A2, PIM2, DEPDC7,
LEFTY2, H3C3, GPX1, TMCO4, DOP1B, CC2D1A, APOC3, SETD7, MRPL30, RUVBL1, CDC42EP3, ASPA, MEF2D, RRM2, ACTRT3, DGKG, CTSS, NOTCH4, CBX7, TAF4, DPY19L4, CYP26B1, UGDH, SYT11, BMS1,
LIPH, KAT5, DYRK3, NRARP, NAT10, B3GALNT2, SLC12A2, HOXC6, H4C11, CITED2, CAMK2D, ATAD1, OTX2, BLCAP, RNF151, IFI30, AARS1, CTSF, ABHD8, H4C12, TRIP10, MLLT11, CEACAM16, MYBBP1A, ABCF2,
TBXT, ICMT, PSMA1, SKIC2, NCBP2, ENPP3, MLH3, MPST, TTPA, GGN, TPGS1, TESK2, SLC26A2, CXCL14, DNTTIP2, HINFP, TBXAS1, CDC14B, ZRANB3, DNAI7, APOA2, RFC5, DEDD2, PARP14, CAST,
CKMT2, BMPR1A, GRM4, COX7A2L, TMEM87B, INSM1, RFX5, SLC12A6, PLEKHA4, MACROH2A2, COQ10A, PRDX4, TSPAN11, CDC42SE1, NOP10, SEC24D, APOBEC2, LENEP, CEPT1, COX7A2, ACKR3, SAP30, KIF18A, RPS7, AHDC1,
PLEC, KCTD9, SLC35D2, ZNF235, RPL21, INTS6, HSP90AA1, ACTB, MACO1, LIPG, RPS8, HERC4, ZNHIT3, TANC2, DCDC2, GFM2, TRIM71, DCUN1D3, TLE3, UBE2M, FBXO2, GRAP2, EBF1, HS3ST3B1, TRIP6,
RAD51D, PALM2AKAP2, BCAR3, OSBPL2, RCOR2, CCNYL1, ERAS, YRDC, ZSWIM4, PRP4K, BCL2, NAV1, CHRNB3, ATP23, ACTN4, ABI3, CARD9, INHBC, IGF2BP3, CUL4A, NIT2, SIX4, ACAD11, KPNA2, KMT5C,
UBAC1, MRM1, TNRC6B, LIMA1, NKX2-4, PLD3, JPH2, SACS, GCHFR, RHOBTB2, TCEAL8, PIGO, BNIP2, ATXN1, KANK4, ELF3, CD2BP2, RBPMS2, GPN3, PRKCI, IRX2, CEMIP2, SLC25A1, METTL15, TEX2,
UPK1A, CALCOCO2, MRPS18C, KISS1R, ARIH2, HELLS, SH3RF2, SMARCD1, MCM3AP, ARHGAP24, WDR45, GIP, PAX7, MYNN, LEF1, ARSA, ELOVL6, CACHD1, PPARGC1B, MLKL, TYRO3, HAS3, MEIS1, TOB2, SMPD3,
HES3, NUDT21, LIMK1, MLF2, RAB30, ACSS1, NCAM1, LIM2, SOX11, GABRP, SNAI3, CLCN6, ARL15, SLC7A7, KEAP1, FA2H, LRCH4, POU6F1, RPL18, GBA1, CXXC4, ARHGAP32, EGLN3, INO80, SF3B2,
LGI2, SSBP3, RPL31, CRYGD, SPRY4, KCNG4, BARHL1, BBS2, HORMAD2, TNS3, FOS, IRF6, DNAJC16, RIC8B, DMTN, EBF2, OVOL2, HOXC12, DACT2, GDF5, PDZK1, TENT2, GRAMD2B, MACROH2A1, CDCA2,
SNURF, BECN1, ABCC5, SLC16A5, GPRIN1, PSIP1, EPPK1, SASS6, ARHGAP28, RCC2, RABGGTA, A4GALT, TRIB1, MAP2K4, RHOG, SLC9A9, GPR19, SLC16A11, ZC3H12A, CACYBP, SIX2, RXFP4, DNMT3A, ST7, RTP3,
DNAJB12, EXTL1, AKAP12, MAFA, ALDH16A1, PLEKHA7, RAI14, NXT1, ENTPD1, IPMK, H2BC14, NUTM1, CD2, KATNAL2, KCNRG, ZC3H3, GTPBP6, CHCHD4, EYA3, FPGS, ANK1, SLC37A1, SNX11, MBD3, LRP2,
HDAC9, LIAS, GMNN, FGR, GRIA3, PFKM, DNAJC7, S1PR2, ANO6, NES, KCNA7, MESP2, TUBB2B, CCDC85B, ATXN7L3, FOXJ2, MCF2, ISLR2, NUP155, TRMT5, RAD18, MAML1, EFNA2, INTS7, TMSB10,
CSRP1, SEC61G, CSN3, IQCK, LONRF1, HMGCL, ISG15, MCAM, URM1, COX18, CIDEC, ELAVL2, AHCY, PFKP, TCF7L2, NDUFV2, NARS1, PDSS1, UQCRC1, IRGQ, B3GNT2, MESD, SOX2, SRGAP3, MAPKAP1,
MCEE, GLS, PLPP2, SCAMP3, FGD5, LGMN, HIF1AN, CCR6, NEUROG1, KIF21A, SCPEP1, SUGP2, ACLY, MUS81, COQ5, HOXC5, NKIRAS2, SCRN2, TRIB3, EHF, HECTD3, TMEM139, B3GNT4, AGPAT4, DYNC1LI1,
ARID5B, CIT, PLAC8, IRF3, THAP11, GEMIN6, GADD45G, ANKRD6, GPC2, PLPP3, MTCH2, AARS2, PRRG4, NCS1, KLHL26, PGD, KLHL7, LONP1, RAPGEF5, ISG20L2, NUDT3, FKBP4, SFN, ARVCF, PDZD4,
MYBL2, TRH, NUAK2, TMEM135, KIT, ETV5, UACA, TCL1A, AGRP, RBMS2, MEA1, ADPRH, IFITM3, STAU1, SLC38A2, TMEM39B, RPS11, DAB1, XPA, TMEM98, RRM1, DUSP10, ERC1, CKMT1A, TWSG1,
FNDC1, KBTBD3, ZMYND8, VRK1, ITGB8, YPEL5, PARD6A, GTF3C5, KLF2, TEX19, TARS2, XRN2, ZFC3H1, NANOG, HESX1, ZNRF1, COX5B, MS4A10, TRAF3IP2, MED18, PLEKHA3, FZD3, IFITM2, TDP2, NFU1,
TMEM140, ARID3A, EXOSC6, ZBTB6, MRPL38, DQX1, CAPRIN1, RTKN, MAF, H3C2, ZMAT2, SLC9A2, TOMM40L, IP6K1, DHX32, PPP1R9B, HPCA, MRPS2, FRS3, ASAH2, NEK2, TULP2, GIPC2, SETX, ZSCAN22,
POLE, DEF6, COX5A, CCDC57, CANX, HOXB2, MPDU1, WIF1, CKS1B, ACOT1, F13B, SULF1, ESPN, PRMT8, CFLAR, TMEM109, KLHDC2, CIMAP1A, TDH, MED6, STAM, UBE2V1, CLDN12, STK38, IL17RD,
ZIC2, COL9A2, RPS17, NCOA3, LDB1, SORBS1, FPR2, AWAT2, SP3, NAA35, UTP4, SORT1, INVS, RPS6KA1, SELENOK, TTC1, RRN3, TLE5, BTBD9, NID2, CDH13, CIDEA, GEMIN2, PRCC, SLC4A8,
SLC12A9, DIDO1, PRKRIP1, SYT3, ZBP1, PIK3R4, LYRM1, CLDN3, LCORL, NKX6-2, FOXA1, THEM4, RAD54L, CHMP5, POLR2E, PTK7, NUDT15, FSTL5, HSD17B14, OPA3, NUTF2, DDIT4, PRDX2, VANGL1, HACL2,
CADM3, FGF17, PEMT, OTX1, KLK15, RNASE9, SGMS1, ZWINT, ABCB8, CAPNS1, SULT1A1, KCNIP2, NEUROD1, SREBF1, TBX3, MIX23, PDHB, NPM2, PHLDA3, DHRS4, DGKZ, SLC39A4, AP3S2, TMEM79, CDC42SE2,
CLPP, NR5A2, LRRC15, STX18, RALB, KCTD18, ZBTB7A, CRY2, MNT, TRIM27, KCNQ2, FAAH, IREB2, GALM, SMARCA2, SOX15, MMP11, PPP1R9A, ADAMTS6, GPR108, FBXL18, PIP5K1C, PTPRT, CHD4, IQSEC3,
ROR1, DENND1A, TMEM69, TNFRSF19, TM9SF3, FBXW11, MAP2K7, SHROOM3, ACOT13, SNAPC3, AUP1, MTFR1, TRIM62, METTL5, PFKL, TBL1XR1, KLHDC4, INO80B, HM13, RPGRIP1, SLC26A1, RPF1, SIGIRR, TAF6, CNOT9,
HES2, TRIM40, HSPB2, SNX16, PIPOX, CRISP1, KCTD6, RPP14, ERLIN1, LIX1, ALDH2, DGKB, SYNGR3, NUFIP2, RBL1, HK3, MAD1L1, NEDD8, RPS3, SLC2A1, INHA, YBX1, MXI1, AP2A2, ITPR1,
GAL3ST4, RSPH1, LRRC36, GBF1, PAX2, SNRPG, SHISA4, ARFIP1, IL12B, PLSCR1, RBM14, SPHK2, SYNCRIP, EXOSC4, CDX1, CHCHD2, EVC2, SUN1, STAG3, EMB, TRERF1, RAB3IP, FOXA2, IGSF8, SLC13A2,
PLPP4, ABL1, CFAP20, RFFL, LMNB1, PITX2, NCOR2, UBE2O, USP49, LDHB, SRSF1, BUB1, EZH2, SLC8A2, RXRG, SLC2A3, STAT2, PLCXD1, SLC44A1, NNMT, SLC38A4, CRTC2, FBP1, ACSBG2, SPARC,
ABCD4, FKBP7, DYNC2I2, DHRS13, USP28, ARL6, SFRP1, NHSL1, SLCO4A1, ASAP3, EPRS1, CD22, DLL3, SATB1, RPS6KA5, GAPDH, XKR7, BCL2L11, LZIC, CDK5RAP1, TAF5, ARRDC2, MTMR9, HEATR1, FNBP1,
NSMAF, CDK20, HHIP, GNPNAT1, MBTD1, AJUBA, ST14, APLP1, SLC9A8, FLOT2, POLDIP3, SYT7, PRND, FBXW10, DRAM2, ABCC12, NFATC2IP, CBR1, ZKSCAN1, KLF8, LRRC7, SLC12A8, ITPK1, PURB, TEP1,
HSF2, TNIP1, RAB2B, NLN, PPP1R14A, CYSLTR1, GOLGA7, TAF12, PIP5K1B, CDT1, JAM2, PLCD3, PRODH2, TAS1R3, UBE2J2, SLC44A3, TP53, NR1I3, CBR3, H4C8, MREG, LETMD1, AHNAK, ZBTB20, PLCG2,
B4GALT7, ASIC4, FOXH1, SIL1, DPYS, USP33, ATXN7L1, SUPT6H, TTC24, RHOF, SFMBT1, CEP95, ZC3H8, VPS26B, TAC4, G6PC2, POU5F1, SAMD12, WSB2, LASP1, WDR55, SAMD8, CKS2, GCNT2, LCMT1,
RAB8A, PPP2R5C, MAPK8IP2, SCAMP5, ACOXL, EEF1A1, UBR5, MFSD1, GSPT1, PEX13, TRIM13, MSX2, HSPA8
